Transcription factor: ATF1 (activating transcription factor 1)
Species: Homo sapiens
Database: ChEA3 tissue library, liver
Content: genes co-expressed with the factor in samples of this tissue

Co-expressed genes (300):
ZNF367, MAGOHB, RPAP3, TFAM, POLE3, PCGF6, POLR2M, BRIX1, RBM18, SMIM10, RAD1, PDCL, CCDC77, DUSP11, FBXO4, COPS3, C5orf22, SRFBP1, RAD21, THAP1, TSR1, KRT9, VIT, NOC3L, ANP32E,
GPR156, UTP14A, GNPDA2, MYPN, BASP1, SENP1, E2F3, TRNT1, ARL6IP6, TMX1, LMO1, RNF138, BAG5, RSPH4A, L1CAM, RP11-849F2.7, CDYL, NPY4R2, ARL8B, PSMC3IP, AC024162.2, NPY4R, CLHC1, MRPS30, PPP6C,
TTC33, PRPF38A, TARS1, AVPR2, BTF3L4, DENR, NONO, RSL24D1, MKRN2, SHISAL1, RPA1, ASF1A, METTL25, FOXL2NB, ZWILCH, GATA2, RP11-546B8.6, FOXL2, RRP1B, EXOSC2, PLCD3, PTP4A2, MED21, HAT1, DCAF13P2,
NEDD1, AKR1B1, VPS26A, TSN, GABRQ, KANSL2, FIBCD1, UPRT, C11orf58, MIER1, SNW1, HR, RNF6, CEP20, LDHB, AE000658.25, MCM6, ERI1, MFAP1, RMI1, ING3, USP1, BLZF1, ZBTB26, FAM78A,
PSMG1, RLIG1, GNL3L, CALHM3, SHLD3, CDKN2B, SLC7A5, ADCY3, STXBP3, SPRTN, CSNK1G3, LIN9, HNRNPK, SUZ12, CCDC59, C5orf34, YBX1, FASTKD3, EXO1, WBP11, TSNAX, RPP30, CDKN2AIP, DR1, SMNDC1,
HOXC13, AIRIM, GTF2H1, CDKN2A, PRMT3, RP11-350O14.18, OXCT1, M6PR, CCNT1, LLNLR-271C9.1, CHRNA9, ISY1, GTF2H3, CAAP1, MGAT5B, KATNA1, CHAC2, TRABD2A, ATP1A3, PAX4, NCAPD2, CCT5, SHOC2, TBC1D15, NPM1,
PPAT, RAD51AP1, FBXO45, KIAA1586, DMRTA2, HCN2, HASPIN, PRELID3B, NUP107, CDC6, GBX2, HCCS, MAPK1IP1L, DIMT1, CTD-2161E19.1, MYO10, PPIH, MSH2, KRT81, CENPK, RAD51, NCK1, POP1, PHTF2, MZT1,
SLC10A3, CAPZA1, BRPF1, GART, BNIP2, LRR1, MYC, RIMS4, MTMR2, ACTR6, SAV1, IGFL1P1, ZMYM5, AEBP2, DDX21, TRUB1, ERGIC2, TWNK, MASTL, PRXL2C, COPS2, NIP7, PRR5L, ELF4, EED,
METTL4, GMPS, SDE2, ENOX2, NUP62CL, ETF1, CWC22, PACC1, BARD1, FANCB, NDC1, GOLT1B, YWHAE, UIMC1, ITGB3BP, UCHL5, ASTN1, ZNF800, CDK5R2, HNRNPLL, CEP76, RAB10, PPP2CA, SET, RAD51B,
MAK16, SLF1, UGT1A7, PRSS21, PRIMPOL, CLSPN, GTF3C4, POLA1, KRR1, CENPU, DCLRE1B, RBM27, YWHAQ, ABC7-42404400C24.1, RFC3, HOXC5, PCNP, TSC22D1, AMIGO2, NSUN2, AUNIP, ISCA1, HRK, GRIN2D, STXBP1,
STRAP, TRIP13, NIFK, KCNJ12, EIF2S1, SH3GL2, NDUFAF4, WRAP53, NUDCD1, MINDY3, VHL, RYBP, GRK4, SIX2, A4GALT, FAM24B, TADA2A, GPATCH11, DBR1, ZFR, URB2, COMMD8, TXNDC9, LDLRAD3, BRAP,
RP11-810P12.1, ORC1, PRKX, RIMOC1, ARB2A, PDCD10, RAD18, SRSF10, RBBP4, DLX4, LHX5, GTF2E1, USP32P3, ACTR10, MPP2, PPIL4, RP11-428O23.1, PRKDC, OGFOD1, DCLRE1A, RP11-564D11.3, ANKRD13C, TAF9B, CDC45, TEX36
